# positive regulation of interleukin-4 production (GO:0032753)

Organism: Homo sapiens
Source: miEAA, GO Annotations indirect mature

microRNAs (496):
hsa-miR-6513-5p, hsa-miR-4477a, hsa-miR-6785-5p, hsa-miR-4797-5p, hsa-miR-1226-5p, hsa-miR-5189-5p, hsa-miR-15a-5p, hsa-miR-6089, hsa-miR-7107-3p, hsa-miR-331-5p, hsa-miR-320c, hsa-miR-1825, hsa-miR-4313, hsa-miR-376c-5p, hsa-miR-6773-5p, hsa-miR-184, hsa-miR-26b-5p, hsa-miR-519e-5p, hsa-miR-5589-5p, hsa-miR-6754-5p, hsa-miR-4768-5p, hsa-miR-149-3p, hsa-miR-1-3p, hsa-miR-708-5p, hsa-miR-3199,
hsa-miR-8056, hsa-miR-5586-3p, hsa-miR-181a-2-3p, hsa-miR-382-3p, hsa-miR-30e-5p, hsa-miR-4478, hsa-miR-6890-3p, hsa-miR-4690-5p, hsa-miR-512-3p, hsa-miR-339-5p, hsa-miR-658, hsa-miR-6747-3p, hsa-miR-574-5p, hsa-miR-4515, hsa-miR-570-5p, hsa-miR-4685-3p, hsa-miR-6854-5p, hsa-miR-4303, hsa-miR-1321, hsa-miR-16-5p, hsa-miR-6846-3p, hsa-miR-3192-5p, hsa-miR-7106-5p, hsa-miR-6130, hsa-miR-631,
hsa-miR-1468-5p, hsa-miR-3156-5p, hsa-miR-514b-5p, hsa-miR-4493, hsa-miR-548ai, hsa-miR-612, hsa-miR-4499, hsa-miR-362-3p, hsa-miR-3689d, hsa-miR-4753-3p, hsa-miR-1225-3p, hsa-miR-3689c, hsa-miR-4752, hsa-miR-372-3p, hsa-miR-20a-5p, hsa-miR-4254, hsa-miR-6852-5p, hsa-miR-493-3p, hsa-miR-302e, hsa-miR-6509-3p, hsa-miR-6780a-5p, hsa-miR-4264, hsa-miR-671-5p, hsa-miR-373-3p, hsa-miR-4650-5p,
hsa-miR-548s, hsa-miR-6847-3p, hsa-miR-4503, hsa-miR-4781-5p, hsa-miR-6742-3p, hsa-miR-6875-5p, hsa-miR-625-5p, hsa-miR-30c-1-3p, hsa-miR-1227-5p, hsa-miR-3911, hsa-miR-6727-3p, hsa-miR-6762-3p, hsa-miR-4731-5p, hsa-miR-4722-3p, hsa-miR-203a-3p, hsa-miR-873-3p, hsa-miR-1224-3p, hsa-miR-4677-5p, hsa-miR-4682, hsa-miR-4756-5p, hsa-miR-520h, hsa-miR-500b-3p, hsa-miR-6743-5p, hsa-miR-205-3p, hsa-miR-449b-3p,
hsa-miR-1260b, hsa-miR-20b-5p, hsa-miR-92a-3p, hsa-miR-6834-5p, hsa-miR-1255a, hsa-miR-3661, hsa-miR-455-3p, hsa-miR-130b-5p, hsa-miR-33a-5p, hsa-miR-4475, hsa-miR-6728-5p, hsa-miR-5681a, hsa-miR-4716-3p, hsa-miR-604, hsa-miR-191-5p, hsa-miR-30d-5p, hsa-miR-4749-5p, hsa-miR-6883-5p, hsa-miR-650, hsa-miR-520c-3p, hsa-miR-4430, hsa-miR-4779, hsa-miR-6851-5p, hsa-miR-496, hsa-miR-3613-3p,
hsa-miR-3925-3p, hsa-miR-7160-5p, hsa-miR-125a-3p, hsa-miR-6825-5p, hsa-miR-4755-3p, hsa-miR-3074-5p, hsa-miR-223-3p, hsa-miR-520a-3p, hsa-miR-7152-5p, hsa-miR-5187-5p, hsa-miR-296-5p, hsa-miR-3196, hsa-miR-8055, hsa-miR-5693, hsa-miR-329-3p, hsa-miR-143-5p, hsa-miR-302a-3p, hsa-miR-7515, hsa-miR-6853-5p, hsa-miR-3152-3p, hsa-miR-6792-5p, hsa-miR-4643, hsa-miR-195-5p, hsa-miR-365a-5p, hsa-miR-6884-5p,
hsa-miR-214-3p, hsa-miR-30c-5p, hsa-miR-24-3p, hsa-miR-34a-5p, hsa-miR-219b-5p, hsa-miR-338-3p, hsa-miR-10a-5p, hsa-miR-4711-5p, hsa-miR-7114-5p, hsa-miR-484, hsa-miR-24-1-5p, hsa-miR-3065-3p, hsa-miR-873-5p, hsa-miR-598-3p, hsa-miR-6829-3p, hsa-miR-3122, hsa-miR-6751-3p, hsa-miR-6781-5p, hsa-miR-3182, hsa-miR-1343-3p, hsa-miR-4306, hsa-miR-1324, hsa-miR-6808-5p, hsa-miR-642a-3p, hsa-miR-6878-5p,
hsa-miR-6499-3p, hsa-miR-4745-5p, hsa-miR-513c-5p, hsa-miR-6783-3p, hsa-miR-5192, hsa-miR-5190, hsa-miR-6799-5p, hsa-miR-4766-5p, hsa-miR-6807-5p, hsa-miR-30c-2-3p, hsa-miR-5582-5p, hsa-miR-6773-3p, hsa-miR-423-5p, hsa-miR-186-5p, hsa-miR-940, hsa-miR-1539, hsa-miR-421, hsa-miR-3689a-3p, hsa-miR-542-3p, hsa-miR-6797-5p, hsa-miR-193a-3p, hsa-miR-939-3p, hsa-miR-5195-5p, hsa-miR-6869-5p, hsa-miR-7110-3p,
hsa-miR-574-3p, hsa-miR-302d-3p, hsa-miR-125b-5p, hsa-miR-6836-3p, hsa-miR-6129, hsa-miR-4510, hsa-miR-140-3p, hsa-miR-4435, hsa-miR-6777-5p, hsa-miR-6873-5p, hsa-miR-1249-5p, hsa-miR-6889-5p, hsa-miR-185-3p, hsa-miR-3620-3p, hsa-miR-2467-3p, hsa-miR-626, hsa-miR-6779-5p, hsa-miR-6720-3p, hsa-miR-6787-5p, hsa-miR-92b-5p, hsa-miR-7-5p, hsa-miR-30a-5p, hsa-miR-10b-5p, hsa-miR-6893-5p, hsa-miR-5703,
hsa-miR-4287, hsa-miR-3180, hsa-miR-331-3p, hsa-miR-302c-3p, hsa-miR-4697-5p, hsa-miR-30b-5p, hsa-miR-1264, hsa-miR-3148, hsa-miR-497-3p, hsa-miR-619-5p, hsa-miR-3116, hsa-miR-532-3p, hsa-miR-155-5p, hsa-miR-194-3p, hsa-miR-23a-5p, hsa-miR-4688, hsa-miR-3691-5p, hsa-miR-551b-5p, hsa-miR-373-5p, hsa-miR-4443, hsa-miR-5197-3p, hsa-miR-561-3p, hsa-miR-296-3p, hsa-miR-33b-5p, hsa-miR-3937,
hsa-miR-106b-5p, hsa-miR-3135b, hsa-miR-5584-5p, hsa-miR-6515-5p, hsa-miR-4267, hsa-miR-4701-5p, hsa-miR-3619-5p, hsa-miR-3136-3p, hsa-miR-6817-3p, hsa-miR-374a-5p, hsa-miR-615-3p, hsa-miR-520b-3p, hsa-miR-4725-3p, hsa-miR-6077, hsa-miR-548n, hsa-miR-5186, hsa-miR-663a, hsa-miR-6870-5p, hsa-miR-4285, hsa-miR-4270, hsa-miR-4668-5p, hsa-miR-17-5p, hsa-miR-99b-3p, hsa-miR-4704-3p, hsa-miR-132-5p,
hsa-miR-548ag, hsa-miR-27a-3p, hsa-miR-3612, hsa-miR-100-5p, hsa-miR-6512-3p, hsa-miR-6778-5p, hsa-miR-761, hsa-miR-6833-3p, hsa-miR-6855-3p, hsa-miR-1251-3p, hsa-miR-122-5p, hsa-miR-4260, hsa-miR-769-5p, hsa-miR-548az-5p, hsa-miR-6724-5p, hsa-miR-24-2-5p, hsa-miR-4706, hsa-miR-520d-3p, hsa-miR-6788-5p, hsa-miR-7977, hsa-miR-498-5p, hsa-miR-93-5p, hsa-miR-3913-5p, hsa-miR-3133, hsa-miR-3187-5p,
hsa-miR-302b-3p, hsa-miR-6816-5p, hsa-miR-3189-3p, hsa-miR-532-5p, hsa-let-7c-5p, hsa-miR-4747-5p, hsa-miR-28-5p, hsa-miR-4722-5p, hsa-miR-21-5p, hsa-miR-1273h-5p, hsa-miR-450a-1-3p, hsa-miR-1292-5p, hsa-miR-4739, hsa-miR-3155b, hsa-miR-588, hsa-miR-204-5p, hsa-miR-4700-3p, hsa-miR-6085, hsa-miR-6721-5p, hsa-miR-6860, hsa-miR-8081, hsa-miR-3135a, hsa-miR-6823-5p, hsa-miR-4678, hsa-miR-6760-5p,
hsa-miR-3154, hsa-miR-29b-3p, hsa-miR-1275, hsa-miR-371b-5p, hsa-miR-6731-5p, hsa-miR-8052, hsa-miR-586, hsa-miR-6820-5p, hsa-miR-6777-3p, hsa-miR-3611, hsa-miR-6879-3p, hsa-miR-6813-5p, hsa-miR-1255b-5p, hsa-miR-6757-5p, hsa-miR-4691-3p, hsa-miR-3126-5p, hsa-miR-6829-5p, hsa-miR-1260a, hsa-miR-6506-5p, hsa-miR-3202, hsa-miR-335-5p, hsa-miR-4271, hsa-miR-6791-3p, hsa-miR-6876-5p, hsa-miR-132-3p,
hsa-miR-5089-5p, hsa-miR-23b-5p, hsa-miR-520e-3p, hsa-miR-4255, hsa-miR-642b-3p, hsa-miR-218-5p, hsa-miR-647, hsa-miR-138-5p, hsa-miR-4441, hsa-miR-7851-3p, hsa-miR-6778-3p, hsa-miR-124-3p, hsa-miR-125a-5p, hsa-miR-372-5p, hsa-miR-3179, hsa-miR-6780b-5p, hsa-miR-4516, hsa-miR-186-3p, hsa-miR-7160-3p, hsa-miR-3184-5p, hsa-miR-1976, hsa-miR-486-3p, hsa-miR-548t-5p, hsa-miR-3929, hsa-miR-2467-5p,
hsa-miR-603, hsa-miR-4434, hsa-miR-4481, hsa-miR-1199-5p, hsa-miR-4436a, hsa-miR-3187-3p, hsa-miR-1827, hsa-miR-365b-5p, hsa-miR-6783-5p, hsa-miR-665, hsa-miR-526b-3p, hsa-miR-548ba, hsa-miR-30b-3p, hsa-miR-513b-3p, hsa-miR-485-5p, hsa-miR-5010-5p, hsa-miR-2116-5p, hsa-miR-8485, hsa-miR-3180-3p, hsa-miR-4530, hsa-miR-4525, hsa-miR-106a-5p, hsa-miR-7155-3p, hsa-miR-3139, hsa-miR-6720-5p,
hsa-miR-6821-5p, hsa-miR-6755-5p, hsa-miR-383-3p, hsa-miR-3689b-3p, hsa-miR-4531, hsa-miR-4302, hsa-miR-3664-3p, hsa-miR-1233-3p, hsa-miR-4740-3p, hsa-miR-4697-3p, hsa-miR-4252, hsa-miR-4319, hsa-miR-4471, hsa-miR-4488, hsa-miR-6734-5p, hsa-miR-6882-3p, hsa-miR-7847-3p, hsa-miR-371a-5p, hsa-miR-8059, hsa-miR-15b-5p, hsa-miR-6832-3p, hsa-miR-504-3p, hsa-miR-6873-3p, hsa-miR-4728-5p, hsa-miR-616-5p,
hsa-miR-146a-5p, hsa-miR-637, hsa-miR-5196-5p, hsa-miR-22-5p, hsa-miR-26a-5p, hsa-miR-4522, hsa-miR-22-3p, hsa-miR-766-3p, hsa-miR-3714, hsa-miR-3173-3p, hsa-miR-548c-3p, hsa-miR-4665-5p, hsa-miR-6877-5p, hsa-miR-1233-5p, hsa-miR-185-5p, hsa-miR-4279, hsa-miR-1908-5p, hsa-miR-200c-3p, hsa-miR-1295a, hsa-miR-6770-5p, hsa-miR-3934-3p, hsa-miR-5000-3p, hsa-miR-6891-5p, hsa-miR-888-3p, hsa-miR-3652,
hsa-miR-3155a, hsa-miR-6809-3p, hsa-miR-29b-2-5p, hsa-miR-145-5p, hsa-miR-211-5p, hsa-miR-3941, hsa-miR-6794-5p, hsa-miR-6127, hsa-miR-6828-5p, hsa-miR-515-5p, hsa-miR-6786-3p, hsa-miR-1285-3p, hsa-miR-4734, hsa-miR-193b-3p, hsa-miR-1237-5p, hsa-miR-6867-5p, hsa-miR-3664-5p, hsa-miR-520g-3p, hsa-miR-6753-3p, hsa-miR-25-5p, hsa-miR-765, hsa-miR-4796-3p, hsa-miR-4476, hsa-miR-4723-5p, hsa-miR-6133,
hsa-miR-5008-5p, hsa-miR-887-5p, hsa-miR-376b-5p, hsa-miR-3943, hsa-miR-6165, hsa-miR-520f-3p, hsa-miR-9500, hsa-miR-6126, hsa-miR-4455, hsa-miR-345-5p, hsa-miR-126-3p, hsa-miR-374a-3p, hsa-miR-7111-5p, hsa-miR-5700, hsa-miR-605-3p, hsa-miR-4644, hsa-miR-8085, hsa-miR-519d-3p, hsa-miR-4513, hsa-miR-4663, hsa-miR-5698
